Organism: Danio rerio
Source: FishEnrichr library GO Molecular Function 2018
Set type: genes annotated to a Gene Ontology molecular function

Genes (24):
- adprm (ADP-ribose/CDP-alcohol diphosphatase, manganese dependent)
- atcaya (ATCAY kinesin light chain interacting caytaxin a)
- atcayb (ATCAY kinesin light chain interacting caytaxin b)
- bnip2 (BCL2 interacting protein 2)
- bnipl (BCL2 interacting protein like)
- dcp2 (decapping mRNA 2)
- dcps (decapping enzyme, scavenger)
- dctpp1 (dCTP pyrophosphatase 1)
- dolpp1 (dolichyldiphosphatase 1)
- itpa (inosine triphosphatase (nucleoside triphosphate pyrophosphatase))
- lhpp (phospholysine phosphohistidine inorganic pyrophosphate phosphatase)
- nudt22 (nudix (nucleoside diphosphate linked moiety X)-type motif 22)
- nudt3a (nudix (nucleoside diphosphate linked moiety X)-type motif 3a)
- nudt3b (nudix (nucleoside diphosphate linked moiety X)-type motif 3b)
- nudt4a (nudix (nucleoside diphosphate linked moiety X)-type motif 4a)
- nudt4b (nudix (nucleoside diphosphate linked moiety X)-type motif 4b)
- nudt6 (nudix (nucleoside diphosphate linked moiety X)-type motif 6)
- ppa1a (inorganic pyrophosphatase 1a)
- ppa1b (inorganic pyrophosphatase 1b)
- ppa2 (inorganic pyrophosphatase 2)
- prune1 (prune exopolyphosphatase 1)
- prune2 (prune homolog 2 with BCH domain)
- rngtt (RNA guanylyltransferase and 5'-phosphatase)
- tmppe (transmembrane protein with metallophosphoesterase domain)

Gene set: pyrophosphatase activity (GO:0016462)
